# carbohydrate derivative catabolic process

Organism: Dictyostelium discoideum
Source: Gene Ontology annotations
Aspect: biological process
Evidence codes: IEA electronic annotation

The chemical reactions and pathways resulting in the breakdown of carbohydrate derivative.

Genes annotated directly (2):
- ctbsA (glycoside hydrolase family 18 protein): involved in, IEA
- DDB_G0270074 (hypothetical protein): involved in, IEA

Further genes annotated to more specific terms (52):
gnpda1, gpmA, alyD-2, enoB, DDB_G0275917, DDB_G0274831, DDB_G0277051, alyB, DDB_G0286085, DDB_G0279053, pfkA, DDB_G0293566, cda, udpA, naglu, pyk, gpi, tpiA, gpdA, glk, DDB_G0291524, itpa, fba, DDB_G0281523, enoA,
iunH, DDB_G0276439, ada, DDB_G0291478, DDB_G0276661, udpB, dut, DDB_G0272785, alfA, pde7, alyC, alyD-1, cf50-1, DDB_G0280831, DDB_G0268168, DDB_G0275179, pgkA, pdsA, alyA, cf45-1, cf50-2, DDB_G0293492, DDB_G0286315, DDB_G0270192, DDB_G0274291,
DDB_G0272484, DDB_G0274181

Identifier: GO:1901136
Synonyms: carbohydrate derivative breakdown; carbohydrate derivative catabolism; carbohydrate derivative degradation
Parent terms: is a catabolic process; is a carbohydrate derivative metabolic process
Child terms with annotated genes: aminoglycan catabolic process (15); glycoprotein catabolic process (5); lipopolysaccharide catabolic process (1); ribonucleotide catabolic process (16); amino sugar catabolic process (1); deoxyribose phosphate catabolic process (3); glycosyl compound catabolic process (12)
